Organism: Homo sapiens
Source: Enrichr library Rummagene signatures
Set type: gene sets mined from supplementary tables of open-access papers
Resource: https://rummagene.com/

Labelled up (75):
HBA1 HMGA1 CAD NOMO3 OASL TMEM184C ANXA7 IFIT1B NAP1L1 TXNRD1 MX1 ACOT7 PKM NUTF2 MX2 TLR2 IFIT2 HBB LGALS7B ACTC1 TOMM34 TKT DBNL METTL9 FTL
H2BC13 BOLA2B SNX12 HBD ADSS2 COG3 MTPAP SEC23B CTSH YBX1 ANTXR2 BCAM SRI IFIT1 RPS6KA1 ZPR1 GBP2 IFITM1 H2AC25 STMN1 CLPB HBA2 GBP1 SAMHD1 NOMO2
MMP1 GOT1 PPP4R1 GBP3 IFITM3 ALDH1A3 PACSIN3 BOLA2 CAPNS1 PPIA STAT1 PSME1 MLYCD GPNMB LYRM7 GSN ISG15 PGM3 TXNDC17 LGALS7 TYMP JPT1 NOMO1 RSAD2 HSPBP1

Set: PMC3411195-pr300239r Si 001.xls-UP-Unnamed 1
Study: PMC3411195
